Transcription factor: Zbtb45 (zinc finger and BTB domain containing 45)
Species: Mus musculus
Database: DoRothEA, low-confidence levels D and E
Confidence scale: A (highest, curated) to E (lowest, predicted from motifs or co-expression)

Confidence E, positive mode of regulation (652):
Ubl7 Elp3 Timm22 Ap1b1 Zfp324 Ppp2r1a Zfp768 Rpp25l Mvb12a Mocs3 Ints15 Nagpa Clpp D1Pas1 Naa38 Mrps34 Clptm1 Rpusd1 Yipf2 Vps25 Psmb5 Snap47 Sdhaf2 Sf3b4 Zfp784
Ndufb11 Smyd5 Mospd3 Tradd Cyc1 Eri3 Evi5l Unc93b1 Wdr25 Mea1 Pop4 Tnrc18 Mgrn1 Snapc2 Mrm3 Repin1 Naif1 Mzt2 Sharpin Bola1 Trir Sf3a2 Mon1a Zfp579 Tmem238
Cdk5 Capn1 Mrps17 Chmp6 Zdhhc12 Xtbd1 Mrps18a Blvrb Fam174c Ncbp2as2 Chd4 Smpd1 Mgat2 Trub2 Nabp2 Coq9 Bicra Psmd8 Tssc4 Gnb2 Taf6l Gpank1 Idh3g Chst10 Rfx1
Gna11 Fiz1 Tor2a Pop7 Taf6 Flot2 Spsb2 H1f10 Fxr2 Ctu1 Mypop Zfp688 Mrpl43 Cuta Rbm15b Pmvk Six5 Chtf8 Zfp444 Tars2 Cinp Cant1 Rps6ka4 Maea Nudcd3
Skil Arf5 Cplane2 Dgcr2 Pwwp2b Ess2 Nmral1 Pepd Mrps2 Chmp1a Dnajc30 Sgta Tmem53 Pusl1 Jagn1 Ndufv3 Dohh Sac3d1 Mtg2 Itpa Psmd4 Rexo1 Cacfd1 Tmem223 Nrl
Rnpepl1 Lsm14b D8Ertd738e Hmg20b Peg12 Zfp41 Zfp174 Tti2 Bcl2l12 Rpusd2 Nat14 Pex14 Alg3 Wiz Inka1 2310061I04Rik Gpaa1 Sigmar1 Med16 Gstp2 Dnaaf5 Asb13 Thap7 Maz Zfy1
Ptges2 Nlrx1 Stk16 Rnf25 Ap2s1 Ndufb7 Zfp672 Pak4 Stk25 Cd2bp2 Rcc1l Thap11 Plekhj1 Zfp526 2310022A10Rik Vwa1 Dnal4 Prpf31 Nme6 Btbd6 Gipc1 BC003965 Vps11 Tprg1l Dbr1
Ppp1ca Zfp524 Smarcb1 Cyb5r1 Dus2 Pfn1 Zfp282 Spryd3 Ncdn Tmem177 Ints5 Ccdc71 Pdxp Rab40c Zfp574 Tbcc Zdhhc24 Micos13 Amdhd2 B9d2 Bloc1s3 Frat1 Trappc9 Slc61a1 Idh3b
Psmg3 2210016L21Rik Exosc5 Lypla2 Pex11b Alg12 Sdhaf1 Elp6 Rel Med22 Tada3 Rmnd5b Zc3h4 Puf60 Stoml2 Mrps26 Trim28 Ecsit Dpm2 Uck1 Yju2 Exosc4 Sf3b5 Ndufb10 Ufsp1
Rnf167 Alg1 Pias4 Tmem160 Rnf220 Mrpl2 Arhgdia Tmem203 Gsk3a Xrcc1 Cops7a Zfp622 Dgcr8 Brpf1 Fbxw9 Ydjc Jmjd4 Pin1 Slx9 Slc27a4 Ranbp3 Leng1 Slc10a3 Timm50 Rab11b
Dcaf15 Irf2bp1 Zfp142 Pgls Tex264 Nelfb Sirt6 Tusc1 Zfp408 R3hcc1 Eva1b Cenpb Ctdnep1 Zfp316 Zfp580 Dolk Kat5 Actl10 Mrpl49 Rab1b Scap Eral1 Pigs Slc33a2 2310011J03Rik
Polr2l Entrep3 Rnh1 Slc35a4 Tmem101 Ccdc97 Med18 Nup62 Zbtb7a Snx12 Zfy2 Poldip2 Trappc2l Megf8 Pars2 Specc1l Polr3h Slc25a11 Mtres1 Coq8b Eid2 Swsap1 Surf2 Abt1 Zfp687
Mpg Gfer Gadd45gip1 Rnf26 2310033P09Rik Tmem9 Rita1 Cited4 Acp2 Urm1 Mblac1 Tbl3 Zfp428 Trmt2a Snrpc G6pc3 Mrps24 Sdf4 Mul1 Ccnq Zfp764l1 Ndufs8 Zbtb42 Lcmt2 Fbxl19
Cltb Bcl7c Tbc1d10b Abhd8 Tmem147 Cactin Hddc3 Mrpl57 Myg1 Tusc2 Tpgs1 Ctdsp1 Get3 Trmt61a Armc5 Fbxo46 Nr2f6 Usp19 Eef2kmt Ndufaf3 Dmac2 Zfpl1 Mtx1 Nkiras2 Men1
Rhbdd3 Comtd1 Riox1 Bcl7b Brms1 Lrfn3 Sgf29 Slc39a3 Tsen34 Arfgap2 Mgat1 Stoml1 Pskh1 Tmem186 Deaf1 Ccdc51 Ube2m Rraga Ruvbl2 Wdr81 Polr2e Ddx3x Prrt3 Farsa Zswim1
Nudt22 Adprs Borcs6 Hspbp1 Aurkaip1 Ubl4a Mrps21 Wdr24 Ppp6r1 Zfp771 Josd2 Mif4gd Zfp13 Prr12 Ssna1 Mrps12 Homez Epn1 Tollip Zscan22 Ap5s1 Zfp553 Clta Dcps Map1s
Alkbh7 Ap1m1 Antkmt Hectd3 Scand1 Tmem179b Dnttip1 AI837181 Syde1 Nosip Thap4 Tmem198 Stub1 Slc35c1 Tmem102 Lman2 Eefsec Mlf2 Timm29 Rbm42 Gpatch3 Prmt6 Lrwd1 Suv39h1 Nudt16l1
Scamp3 Brf2 Atp6v1f Prpf6 Endog Trappc1 Mrm2 Ogfod3 Trappc12 Prdx5 Gtf2f1 Scnm1 Ric8a Lamtor1 Araf Klhdc3 Mcat Ube2i Btbd2 Rae1 Zfp668 Hras Nsun5 Vps72 Nubp1
Ipo13 Zfp653 Jmjd8 Slc35f6 Ap2m1 Pgp Zfp414 D17H6S53E Atp13a3 Sugp1 Ttll12 Gpx1 Otub1 Znhit2 Supt4a Mrpl58 Eif6 Hcfc1 Lrrc47 Ubtf Zfp865 Marchf5 Mrpl36 Tysnd1 Dctn3
Rps19bp1 Pygo2 Pex10 Slc38a7 Aamp Dhx30 Elof1 Zmat5 Tmub2 Tbc1d13 Tmem121 Zc3hc1 Upf1 Tigd5 Cherp Armc6 Vps18 Med19 Fzd8 Tmem161a Ddx54 Lsm4 C030006K11Rik Katnb1 Arhgap1
Tmem115 Pym1 Mepce Lrp3 Dnajb12 Mrpl28 Dda1 Eprs1 Aar2 Fbxl15 Ccdc124 Scamp4 Usp5 Coro1b Pank4 Fam50b Mrps18c Zfp777 Nhlrc1 Rex1bd Snx17 Keap1 Cbx6 Itch Polr2g
Adat3 Raver1 Abcd1 Zfp787 Taf1d Tmem109 Scamp2 Zfp446 Pdap1 Timm17b Bloc1s4 Urod Zfpm1 Mrpl4 Mrm1 Emc6 Zfp628 Gstp1 Scrib Pex16 Fam91a1 Chchd5 Vps51 Pycr2 Rptor
Hps6 Cyb561a3 Ccnl1 Timm13 Raly Vps33a Paox Akt1s1 Gas2l1 Ube2j2 Slc25a1 Tufm Sart1 Ccdc106 Ppp5c Tbcb Mief2 Prkcsh Ddx49 Ankrd54 Leng9 Rpap1 Wdr18 Imp3 Them6
Zfp213 Vac14 2510039O18Rik Cptp Snapin Zfp319 Prcc Commd5 Polr2c Oxld1 Atp6ap1 Arl5b Nr1h2 Ldoc1 Lage3 Yipf3 Pycr3 Rfxank Ap1s1 Uqcc3 Zbtb22 Nudt18 Ftsj3 Trip6 Gpkow
Manbal Tom1 Ube2l3 Mlst8 Fadd Dynlrb1 Txn2 Ccdc12 Alkbh4 Lrrc14 Pin1rt1 Cnppd1 Vps4a Tsr3 Dpp9 Hdhd3 Gcdh Tab1 Ndufb11b B3galt6 Ercc2 Polrmt Tmem250 Mrps23 Grwd1
Hirip3 Zfp764 Mob3a Ccdc87 Ppp2r5d Tecpr1 Slc35b2 Trappc5 Zfp219 Mcoln1 Sphk2 Fam32a Fam98c Nr2c2ap Mrpl10 Zfp646 Ndufs3 Crtc1 Polr2i Psmd3 Scaf1 Surf6 Ccm2 Psmf1 Pdf
Brat1 Taco1
